Organism: Homo sapiens
Source: DSigDB
Evidence: ChEMBL activity

Targets (1):
- CYP2D6 (cytochrome P450 family 2 subfamily D member 6 (gene/pseudogene)): AC50 12.59 nM; Potency 12.6 nM

Compound: Clebopride
